marine bacterium P99-3: curated Gene Ontology annotations
Source: UniProt-GOA
Evidence codes: IDA direct assay

lycopene beta cyclase activity (molecular function, GO:0045436)
- crtYm (Lycopene beta-monocyclase): enables, IDA PMID:12804761

oxidoreductase activity (molecular function, GO:0016491)
- crtD (1-hydroxycarotenoid 3,4-desaturase): enables, IDA PMID:15251462

carotene biosynthetic process (biological process, GO:0016120)
- crtYm: involved in, IDA PMID:12804761

carotenoid biosynthetic process (biological process, GO:0016117)
- crtD: involved in, IDA PMID:15251462
